Organism: Homo sapiens
Source: Harmonizome dataset DisGeNET Gene-Disease Associations
Set type: disease
Association: gene-disease associations curated from genetic association studies
Measurement: genetic association by data aggregation from genome-wide association and other genetic association studies

Genes (8):
PARP1, CHGA, SOX2, KRT14, BRCA2, PTEN, LGR5, PAK1

Gene set: Small Cell Carcinoma Of Esophagus
Link: https://www.disgenet.org/browser/0/1/0/C1112474
